Disease: frontometaphyseal dysplasia 2
Species: Caenorhabditis elegans
Database: Alliance of Genome Resources disease annotations
Description: A frontometaphyseal dysplasia characterized by generalized skeletal dysplasia, deafness, urogenital defects and an increased tendency to form keloid scars that has material basis in heterozygous mutation in MAP3K7 on chromosome 6q15.
Identifier: DOID:0111787
Synonyms: FMD2
Parent terms: is a autosomal dominant disease; is a frontometaphyseal dysplasia
Evidence codes: IEA electronic annotation

Associated genes (1):
- Y105C5A.24 (Protein kinase domain-containing protein): implicated via orthology, IEA based on MAP3K7 (Hsa)
